Organism: Drosophila melanogaster
Source: Gene Ontology annotations
Aspect: biological process
Evidence codes: IBA biological aspect of ancestor; IMP mutant phenotype

Genes annotated directly (5):
- CG32086 (uncharacterized protein): involved in, IBA
- CG33489 (uncharacterized protein): involved in, IBA
- CG33490 (uncharacterized protein): involved in, IBA
- sgg (shaggy): involved in, IMP (happens during female meiotic nuclear division) PMID:22421435
- sra (sarah): involved in, IMP (happens during female meiotic nuclear division) PMID:22421435

Further genes annotated to more specific terms (1):
Orai

GO term: regulation of calcineurin-NFAT signaling cascade
Any process that modulates the frequency, rate or extent of the calcineurin-NFAT signaling cascade.
Identifier: GO:0070884
Synonyms: regulation of calcineurin-NFAT signalling cascade
Parent terms: is a regulation of calcineurin-mediated signaling
Regulates: regulates calcineurin-NFAT signaling cascade
Child terms with annotated genes: positive regulation of calcineurin-NFAT signaling cascade (1)
